Organism: Xenopus tropicalis
Source: Gene Ontology annotations
Aspect: cellular component
Evidence codes: IBA biological aspect of ancestor

Genes annotated directly (3):
- atf1: part of, IBA
- atf4: part of, IBA
- creb1 (cAMP responsive element binding protein 1): part of, IBA

GO term: ATF4-CREB1 transcription factor complex
Transcription factor complex consisting of ATF4 and CREB1 subunits that is capable of binding to cAMP response element (CRE) (consensus: 5'-GTGACGT[AC][AG]-3') as part of the positive regulation of transcription. Regulatory targets include the GRP78 (HSPA5) promoter in humans, whose activation by this complex is part of the ER stress response pathway.
Identifier: GO:1990589
Parent terms: is a RNA polymerase II transcription regulator complex
